microRNA set: negative regulation of neutrophil activation (GO:1902564)
Species: Mus musculus
Database: miEAA, GO Annotations mature

microRNAs (1):
- mmu-miR-125a-5p
